Organism: Mus musculus
Source: Mouse Genome Informatics, Mammalian Phenotype annotations of single-gene genotypes

Genes whose perturbation gives this phenotype (3):
- Fam151b (family with sequence similarity 151, member B): Fam151b<tm1b(EUCOMM)Hmgu>/Fam151b<tm1b(EUCOMM)Hmgu> PMID:31949211
- Prom1 (prominin 1): Prom1<tm1.1(DTA)Toko>/Prom1<tm1.1(DTA)Toko> PMID:25414197
- Rs1 (retinoschisis (X-linked, juvenile) 1 (human)): Rs1<em1Fegu>/Y PMID:29379415

Phenotype: decreased photoreceptor outer segment number
decreased number of photoreceptor outer segments
Identifier: MP:0020816
Synonyms: reduced photoreceptor outer segment number
Parent terms: is a abnormal photoreceptor outer segment number
